FLI1
Homo sapiens, miEAA, NPInter mature

microRNAs (10):
hsa-miR-1246, hsa-miR-1278, hsa-miR-137-3p, hsa-miR-3156-5p, hsa-miR-330-3p, hsa-miR-522-3p, hsa-miR-548u, hsa-miR-581, hsa-miR-670-3p, hsa-miR-675-3p
